GO Biological Process Annotations
Organism: Homo sapiens
Source: Harmonizome
curated annotations of genes with biological processes

CTNNB1, TCF7L2 (canonical wnt signaling pathway involved in positive regulation of epithelial to mesenchymal transition; The series of molecular signals initiated by binding of a Wnt protein to a frizzled family receptor on the surface of the target cell, followed by propagation of the signal via beta-catenin, and ending with a change in transcription of target genes involved in the positive regulation of epithelial cell to mesenchymal cell transition. (Gene Ontology, GO_0044334))
SYNJ1 (regulation of synaptic vesicle membrane organization; Any process that modulates the frequency, rate or extent of synaptic vesicle membrane organization. (Gene Ontology, GO_1901632))
ARRDC3, CIITA, CST3, IL6, PPARD, PPARG (negative regulation of multicellular organismal metabolic process; Any process that stops, prevents or reduces frequency, rate or extent of chemical reactions and pathways in multicellular organisms that occur at the tissue, organ, or organismal level. (Gene Ontology, GO_0044252))
WNT3A (negative regulation of cardioblast cell fate specification; Any process that restricts, stops or prevents a cell from specifying into a cardioblast. A cardioblast is a cardiac precursor cell. It is a cell that has been committed to a cardiac fate, but will undergo more cell division rather than terminally differentiating. (Gene Ontology, GO_0009997))
APOBEC3F, APOBEC3G, APOBEC3H, HMGA2, INPP5K (negative regulation of single stranded viral rna replication via double stranded dna intermediate; Any process that stops, prevents, or reduces the frequency, rate or extent of single stranded viral RNA replication via double stranded DNA intermediate. (Gene Ontology, GO_0045869))
RBPJ (regulation of ephrin receptor signaling pathway; Any process that modulates the frequency, rate or extent of ephrin receptor signaling pathway. (Gene Ontology, GO_1901187))
ATP1A1, BMP2, BMP5, DKK3, REST (negative regulation of glucocorticoid biosynthetic process; Any process that stops, prevents, or reduces the frequency, rate or extent of the chemical reactions and pathways resulting in the formation of glucocorticoids. (Gene Ontology, GO_0031947))
ADCYAP1, DDX3X, MAVS, MUL1 (regulation of chemokine (c-c motif) ligand 5 production; Any process that modulates the frequency, rate, or extent of production of chemokine (C-C motif) ligand 5. (Gene Ontology, GO_0071649))
ADAM17, ADRA2A, ADRA2B, ADRA2C (epidermal growth factor-activated receptor transactivation by g-protein coupled receptor signaling pathway; The process in which an epidermal growth factor-activated receptor is activated via signaling events from a G-protein coupled receptor. This is an example of cross-talk between the EGF and GPCR signaling pathways. (Gene Ontology, GO_0035625))
STAR (cellular response to growth hormone stimulus; Any process that results in a change in state or activity of a cell (in terms of movement, secretion, enzyme production, gene expression, etc.) as a result of a growth hormone stimulus. Growth hormone is a peptide hormone that binds to the growth hormone receptor and stimulates growth. (Gene Ontology, GO_0071378))
MICU2, SLC25A27 (negative regulation of mitochondrial calcium ion concentration; Any process that decreases the concentration of calcium ions in mitochondria. (Gene Ontology, GO_0051562))
CD24 (b cell receptor transport into membrane raft; The directed movement of a B cell receptor into a membrane raft. (Gene Ontology, GO_0032597))
CAV3 (regulation of nerve growth factor receptor activity; Any process that modulates the frequency, rate or extent of the activity of the nerve growth factor (NGF) receptor. (Gene Ontology, GO_0051394))
BCAP29, BCAP31, GBF1 (protein localization to endoplasmic reticulum exit site; A process in which a protein is transported to, or maintained in, a location at an endoplasmic reticulum exit site. (Gene Ontology, GO_0070973))
TIRAP (regulation of chemokine (c-x-c motif) ligand 1 production; Any process that modulates the frequency, rate or extent of chemokine (C-X-C motif) ligand 1 production. (Gene Ontology, GO_2000338))
BMP4, BMP7, WT1 (negative regulation of glomerular mesangial cell proliferation; Any process that decreases the frequency, rate or extent of glomerular mesangial cell proliferation. (Gene Ontology, GO_0072125))
ADAM8 (positive regulation of neutrophil extravasation; Any process that activates or increases the frequency, rate or extent of neutrophil extravasation. (Gene Ontology, GO_2000391))
BCL3, EXO1, HLA-DQB1, ZP3 (humoral immune response mediated by circulating immunoglobulin; An immune response dependent upon secreted immunoglobulin. An example of this process is found in Mus musculus. (Gene Ontology, GO_0002455))
BRCA1, NAP1L2 (positive regulation of histone h3-k9 acetylation; Any process that activates or increases the frequency, rate or extent of histone H3-K9 acetylation. (Gene Ontology, GO_2000617))
NOD2 (positive regulation of biosynthetic process of antibacterial peptides active against gram-positive bacteria; Any process that activates or increases the frequency, rate, or extent of biosynthesis of antibacterial peptides active against Gram-positive bacteria. (Gene Ontology, GO_0006965))
CAPN3, HOPX, MYOD1, SOX15, TGFBR2 (positive regulation of skeletal muscle tissue regeneration; Any process that activates or increase the rate of skeletal muscle regeneration. (Gene Ontology, GO_0043415))
AXIN1 (canonical wnt signaling pathway involved in neural plate anterior/posterior pattern formation; The series of molecular signals initiated by binding of a Wnt protein to a frizzled family receptor on the surface of the target cell, followed by propagation of the signal via beta-catenin, and ending with a change in transcription of target genes that contributes to the formation of the neural plate anterior/posterior pattern. (Gene Ontology, GO_0060823))
NOS1 (positive regulation of adrenergic receptor signaling pathway involved in heart process; Any process that activates or increases the frequency, rate or extent of a cardiac adrenergic receptor signaling pathway. (Gene Ontology, GO_1901206))
COQ7, SNCA, TAFAZZIN (mitochondrial atp synthesis coupled electron transport; The transfer of electrons through a series of electron donors and acceptors, generating energy that is ultimately used for synthesis of ATP, as it occurs in the mitochondrial inner membrane or chloroplast thylakoid membrane. (Gene Ontology, GO_0042775))
SHH (positive regulation of ureter smooth muscle cell differentiation; Any process that activates or increases the frequency, rate or extent of ureter smooth muscle cell differentiation. (Gene Ontology, GO_2000063))
BMAL1, CLOCK, CRY1, CRY2, PER1, PHB1 (negative regulation of glucocorticoid receptor signaling pathway; Any process that stops, prevents or reduces the frequency, rate or extent of glucocorticoid receptor signaling pathway. (Gene Ontology, GO_2000323))
TNF (negative regulation of branching involved in lung morphogenesis; Any process that decreases the rate, frequency, or extent of the process in which a highly ordered sequence of patterning events generates the branched structures of the lung, consisting of reiterated combinations of bud outgrowth, elongation, and dichotomous subdivision of terminal units. (Gene Ontology, GO_0061048))
CITED2, IFT122, INVS, MEGF8, NKX2-5 (embryonic heart tube left/right pattern formation; The pattern specification process that results in the subdivision of the left/right axis of the embryonic heart tube in space to define an area or volume in which specific patterns of cell differentiation will take place. (Gene Ontology, GO_0060971))
HAND2, NOTCH1, NRP1, SEC24B, TBX1, VEGFA (coronary artery morphogenesis; The process in which the anatomical structures of coronary arteries are generated and organized. Coronary arteries are blood vessels that transport blood to the heart muscle. (Gene Ontology, GO_0060982))
ACOD1, LYN, NOD2, TNFAIP3 (negative regulation of toll-like receptor 2 signaling pathway; Any process that stops, prevents, or reduces the frequency, rate, or extent of toll-like receptor 2 signaling pathway. (Gene Ontology, GO_0034136))
